Transcription factor: GFI1 (growth factor independent 1 transcriptional repressor)
Species: Homo sapiens
Database: ChEA3, GTEx co-expression library
Content: the 300 genes whose expression follows the factor's most closely across GTEx samples

Co-expressed genes (300):
HSH2D, CYTIP, CD96, DENND1C, PTPN22, IL12RB1, SLFN12L, LCK, IL2RG, TIGIT, PATL2, RASAL3, TXK, CARD11, PYHIN1, TBX21, ITGAL, KCNA3, DOCK2, AKNA, TCIRG1, ZBP1, MYO1G, IKZF1, HCST,
TRAF3IP3, ISG20, PCED1B-AS1, PLEK, ACAP1, RAC2, KLRK1, CD37, SYTL3, LCP2, RUNX3, LY9, PIK3R5, ARHGAP45, INPP5D, KLRB1, ZAP70, TRABD, SLA2, RHOH, CD244, CD6, ITK, PTPN7, RINL,
FMNL1, HLA-B, SH2D2A, GNGT2, CD247, TBC1D10C, CD2, CD300A, NFKBID, RNF166, UBASH3A, STK4, KLRD1, CD7, ABI3, SAMD3, LAX1, SCML4, TAGAP, GRAP2, ANXA2R, FERMT3, DEF6, SLAMF6, PSMB10,
SASH3, STK10, CD3D, SP140, SH2D1A, ICOS, RUBCNL, FASLG, ADGRG5, NCR3, CD5, CD3E, GPR171, SKAP1, ITGB2-AS1, ZNF831, RAB44, PTPRCAP, NLRC3, ANKRD44, APOBEC3D, CNPY3, LYN, CD40LG, MCTP2,
DENND2D, SHISAL2A, CCR4, TRAT1, P2RY8, AOAH, SNX20, KLRF1, SIPA1, CD3G, WIPF1, APOBEC3G, LAPTM5, DOK2, ZNF394, NKG7, IL2RB, GZMK, STK17B, SP110, CEACAM8, FCRL6, CD8B, GMIP, PARVG,
CORO7, GZMM, TCF7, CXorf38, ITGB7, RHOF, LINC00239, GZMB, MICB, ARHGAP4, MAP4K1, TSPAN32, NCR1, HBA2, RELT, KLRC4, HBB, ARHGEF1, PTPN6, VAV1, HLA-A, ADAM8, CEACAM21, FUT4, GRK6,
GPR174, GPR65, THEMIS2, LSP1, LIMD2, KIR3DX1, SIRPG, PRSS57, CD8A, CD28, GZMA, CCR5, LINC02481, CD101, WAS, PDE6G, GPR132, PTPRC, SPNS3, CEBPE, RNF113A, KLRG1, NAPA-AS1, GTPBP1, FGD3,
CTSW, BPI, PDCD1, CXCR4, FCAR, PIK3AP1, TYK2, SMCHD1, PADI4, ARHGAP30, PIK3CD, PSTPIP1, FYB1, CD53, SIT1, CYBB, TMC8, IL10RA, TSPOAP1-AS1, CERKL, STK17A, IFNAR2, MAP4K2, HELB, PLCB2,
LINC00426, TNFSF8, RNASE3, GPSM3, HBD, CD86, CYBA, ARHGAP25, ARAP1-AS2, PRF1, TMIGD2, ARHGAP9, PHF12, RHBDF2, NMUR1, TGFB1, THEMIS, PARP8, GZMH, APOBEC3H, XCL2, PSMB9, UNC13D, BTK, BIN2,
KLHL6, NRROS, ST8SIA4, TNFRSF1B, IL27RA, CXCR3, ARID3B, SAMSN1, PTPRJ, C11orf21, AZU1, LINC02384, TNFRSF9, PGLYRP1, MFNG, LINC00528, PRAM1, ZNF80, CD69, KLRC1, PIK3CG, RAB8A, NCKAP1L, HCAR3, HLA-F,
MEFV, PTGER4, HAVCR2, CMTM7, RNASET2, CD52, ARRB2, ST6GALNAC4, IFI30, XCL1, SERPINB10, LAT2, PPCDC, CD300E, RPS6KA1, TREM1, CORO1A, CD160, RMC1, ADPGK, PLCG2, C5AR1, RIN3, FCN1, ELF4,
NLRC5, SEPTIN1, BCL2A1, GPR160, CEACAM3, TMC6, DUSP2, SYK, ARAP1, TMEM156, TTC13, DOCK8, CCDC88C, KIR2DL4, IGFLR1, H1-3, NCF1, FCMR, PLAUR, APOBR, ZC3H12D, TASL, IL24, ADGRG3, ARID3A
